Organism: Homo sapiens
Source: Harmonizome dataset GeneSigDB Published Gene Signatures
Set type: PubMedID
Association: gene-PubMedID associations by PubMedID of publication reporting gene signature
Measurement: association by data aggregation

Genes (44):
MAF, HIF1A, FAM107B, PLK2, RFC4, EBF1, TTC17, AHI1, MZF1, CDKN1A, MANF, ANK3, H1-2, IL6, STK17B, CIITA, MMP11, ELOA, CDKN3, TSC22D1, HSPA8, MAP2K6, IRF2, CCNG2, SGK1,
GAS1, KLF13, CDKN2C, BRWD1, DNAJB9, CXCL1, ARGLU1, STK17A, CYP1B1, NEK2, HS2ST1, BTNL9, CDK7, CCDC14, ETV5, DMTF1, IER5, STAT5B, UBR7

Gene set: 19455257-TableS8
Study: PMID:19455257
Link: http://genesigdb.org/genesigdb/signaturedetail.jsp?signatureId=19455257-TableS8
